hsa-miR-3126-3p
Homo sapiens, Harmonizome dataset TargetScan Predicted Nonconserved microRNA Targets

Link: http://www.targetscan.org/cgi-bin/targetscan/vert_70/targetscan.cgi?mirg=hsa-miR-3126-3p
Set type: microRNA
Association: target gene-microRNA associations predicted using nonconserved miRNA seed sequences
Measurement: association by computational motif search

Genes (311):
ANKRD6, STAMBPL1, MPPE1, GLDN, PTF1A, SPANXN1, SEC23A, STRA6, RALB, MED28, ROBO1, ZMYM6, ZNF789, MGAM, TNFRSF25, ASAP2, TCEANC2, CAPN14, PPIP5K1, IRF8, COL25A1, DRAM2, SBF2, FBXO48, TCAIM,
TEX15, LINC01588, CMTM6, UTP3, DHODH, SANBR, ATP6V0A2, SMKR1, LOC100130451, DNAJC24, PLPP6, FAH, VPS13A, TRIM5, JPT1, CCNI2, PDE1A, SLC25A4, ZP4, SNTB2, PDE4DIP, GCH1, PHTF2, JMJD1C, SLC37A2,
TRAPPC10, KBTBD12, S1PR2, TMEM200A, PSMC3IP, ADI1, AP3B2, HPGDS, LRRN4CL, PCMTD2, FAM149B1, PIGB, TGFBR3, MROH9, DDHD2, STRIP2, ZNF81, TMED7-TICAM2, EIF5, SRP14, LRP6, USH1C, VCF1, MOB3A, KIRREL1,
TICAM2, TMEM144, SLC22A15, RRP15, SLC25A27, ARID1A, NYAP2, TLR2, RANBP2, LRIG3, ANKRD18A, DSC1, DELE1, DPH2, SYN3, AAGAB, FBXO33, C1orf198, ALKBH8, ATP1B3, PAQR7, RILP, GLE1, GPR4, BLOC1S6,
GPRIN3, HSPB8, FLG2, PTPN12, EPPIN-WFDC6, CMTM8, RFX3, KIF2A, GPM6B, TAP2, PCDHA7, SRSF1, PCDHA2, PCDHA3, PCDHA1, PCDHA6, PCDHA4, IRX4, PCDHA10, PCDHA12, GPR183, PCDHA13, BRWD1, MYEF2, ASF1A,
IDH2, PCDHA11, EGFR, ATF7, PCDHA5, PCDHA8, PCF11, EPB41L2, NSRP1, PCDHAC1, NRBP2, CEACAM7, MRPL35, CERS6, PCDHA9, SMG6, DYNC2LI1, PCDHAC2, STK17A, RUBCNL, QSOX2, MROH1, NCAPD3, PPP1R9A, SYT4,
KCTD10, EVC2, HACD1, CUL3, SYTL3, KIF15, DPY19L2, G2E3, PARM1, ZNF582, GRAMD2A, GUF1, ANP32E, CCN2, OSBPL9, RHOXF2, RRM2, WWP1, RHOXF2B, ENPP6, CARD17P, CFTR, DESI2, TRIM9, FAM177A1,
TRAF3IP2, MLH3, CCDC89, DDX21, TFAM, RPL9, C11orf24, CACNG3, DGAT1, FEM1A, GREM2, TMEM220, TIGAR, COL4A4, PSMA8, LANCL3, ZBTB1, RAB37, DKK2, MINDY2, SYNJ2BP, NOS3, MFAP3, CPXM2, SLC16A4,
NAXD, SC5D, PTPRK, TMEM132D, PEX5, MCM10, PROS1, TRHDE, NCSTN, SIPA1L2, IL6, RPGRIP1L, TMEM230, PAQR5, KRTAP3-2, EGLN1, PPP1R3D, LAMP2, DUOX2, AMPD3, SLCO3A1, TRIM39, SCRN1, MAP9, MGAT4B,
PPP2R3A, SERINC3, DOCK4, RO60, EGLN3, MBOAT4, CXCL8, MFF, CRISP1, DSC2, SLAMF7, TMEM132E-DT, PRMT8, SPTBN1, DDX6, RIMS1, ANGPT1, FAM193A, IREB2, C15orf40, RHOF, GDAP2, SATB2, KANK2, CLRN1,
ELP5, PLEKHA8, HDDC2, PKHD1, SEC62, RNF180, NFS1, SAMTOR, SCN5A, CD58, HNMT, FBLN1, PPP3R2, ISX, LOXL4, KCNS2, ZNF692, SPINK7, BTAF1, SMIM29, CLDN18, PDE6A, HAPSTR1, VCF2, CELF5,
B4GALT7, YARS2, INTS3, SLC22A9, RAP1A, ANKDD1A, EIF3L, DCAF11, STARD13, DNMBP, CRADD, PKHD1L1, RAB11FIP2, LIX1, BCL10, PARVA, LSM8, CRYGS, TMEM37, SAXO6, PHACTR4, ZNF615, APOBEC3D, PTPRO, CTXN2,
GIT2, MMD2, ST3GAL2, RPF1, SYNPO2, DGKI, GRIA3, DHX35, NDUFC2, TMEM67, PIRT
